Organism: Homo sapiens
Source: miEAA, GO Annotations indirect mature

microRNAs (95):
hsa-miR-362-3p, hsa-miR-4769-5p, hsa-miR-3613-3p, hsa-miR-483-3p, hsa-miR-892c-3p, hsa-miR-548as-3p, hsa-miR-298, hsa-miR-329-3p, hsa-miR-4709-3p, hsa-miR-504-5p, hsa-miR-6769b-5p, hsa-miR-222-3p, hsa-miR-6722-3p, hsa-miR-6836-5p, hsa-miR-1321, hsa-miR-4691-5p, hsa-miR-488-5p, hsa-miR-202-5p, hsa-miR-29c-3p, hsa-miR-6751-5p, hsa-miR-383-3p, hsa-miR-4270, hsa-miR-6809-5p, hsa-miR-4654, hsa-miR-4441,
hsa-miR-342-3p, hsa-miR-548z, hsa-miR-6507-3p, hsa-miR-92a-2-5p, hsa-miR-7110-5p, hsa-miR-6769a-5p, hsa-miR-603, hsa-miR-29a-3p, hsa-miR-3119, hsa-miR-1-3p, hsa-miR-6803-5p, hsa-miR-7851-3p, hsa-miR-3065-3p, hsa-miR-5003-5p, hsa-miR-18a-3p, hsa-miR-654-5p, hsa-miR-452-5p, hsa-miR-155-5p, hsa-miR-6842-5p, hsa-miR-423-5p, hsa-miR-30a-5p, hsa-miR-8485, hsa-miR-6838-3p, hsa-miR-6792-3p, hsa-miR-548bb-3p,
hsa-miR-382-3p, hsa-miR-142-3p, hsa-miR-122b-3p, hsa-miR-548ac, hsa-miR-432-5p, hsa-miR-8072, hsa-miR-148a-3p, hsa-miR-6835-5p, hsa-miR-5089-5p, hsa-miR-4756-5p, hsa-miR-6752-5p, hsa-miR-210-3p, hsa-miR-4766-3p, hsa-miR-1283, hsa-miR-4320, hsa-miR-1229-3p, hsa-miR-377-3p, hsa-miR-548p, hsa-miR-335-5p, hsa-miR-490-3p, hsa-miR-6132, hsa-miR-21-3p, hsa-miR-541-3p, hsa-miR-6754-5p, hsa-miR-6852-5p,
hsa-miR-548d-3p, hsa-miR-152-3p, hsa-miR-376a-5p, hsa-miR-4693-5p, hsa-miR-4676-3p, hsa-miR-548h-3p, hsa-miR-3620-3p, hsa-miR-1909-3p, hsa-miR-4456, hsa-miR-16-5p, hsa-miR-6871-3p, hsa-miR-4739, hsa-miR-4708-3p, hsa-miR-124-3p, hsa-miR-3941, hsa-miR-3960, hsa-miR-4467, hsa-miR-148b-3p, hsa-miR-1205, hsa-miR-637

microRNA set: regulation of gastrulation (GO:0010470)
